Organism: Drosophila melanogaster
Source: Gene Ontology annotations
Aspect: cellular component
Evidence codes: IDA direct assay

Genes annotated directly (1):
- Ser (Serrate): located in, IDA PMID:1840519

GO term: axolemma
The portion of the plasma membrane surrounding an axon; it is a specialized trilaminar random mosaic of protein molecules floating within a fluid matrix of highly mobile phospholipid molecules, 7-8 nm in thickness.
Identifier: GO:0030673
Synonyms: axonal membrane
Parent terms: is a neuron projection membrane; part of main axon
